ZNF577 (zinc finger protein 577)
Homo sapiens, ChEA3 tissue library, endocrine glands

Content: genes co-expressed with the factor in samples of this tissue

Co-expressed genes (300):
RP11-302B13.5, MED14, ZNF362, ATRIP, CCDC171, ZNF528, CHAD, TREX1, CSMD1, KRT26, BNIPL, AC006499.6, TP53AIP1, OR4L1, SERPINB13, UGT1A4, KIRREL2, MTND2P31, CDKL4, THEMIS, KARS1P3, NAT16, CYP4F30P, RP11-713H12.1, PPIL4,
RP5-1121H13.1, RP4-775C13.1, UPK3BL1, ZNF699, SLC35A5, ASMT, PMP2, RP11-577H5.5, CCDC15, CASK, SRPK3, SLC6A14, MVB12A, CAPN12, RP11-452N17.1, CTD-2206N4.4, EFNA1, MTCO1P11, PCDHGA6, LSM6, CEP68, AP006285.1, AP006285.2, RP11-343C2.9, ACAA2,
VNN2, HOATZ, RASGRP4, GP5, CNOT11, MX2, HNRNPA1P3, AKR1B10, BRICD5, TMEM106A, TRAPPC4, RPL21P18, FGD5, RND1, ZNF254, CTB-50L17.14, EEF1AKMT3, ZNF561, NXNL2, CTD-3088G3.8, CEP44, RPL7AP14, COG8, KBTBD2, RP5-1063M23.3,
ELMOD1, RRAS, LRRC36, IL15, NCDN, C11orf98, AC005154.7, ASAH2B, CROCCP2, RP11-730A19.5, ANKDD1A, THAP6, IRAK4, CEACAM5, TBP, KARS1, SMAD5, ZNF208, AC012454.4, PPP1R13B, ZNF780B, LONP2, ZNF835, ZNF558, AGBL3,
AC016582.2, PDCD6IPP2, CRABP2, RIC8B, BPIFB1, COMMD1, RPS3AP46, LPCAT3, ZNF85, RGS11, ABCC6, FBXL8, A2ML1, KRABD5, VIPR2, TCAF2, RNF141, AC022210.2, KLF2P4, RP11-1348G14.1, RP11-613M5.2, TMEM105, GTPBP8, CEBPA, CCDC146,
PLBD1, WIZ, FGD5P1, VDAC2, CCNI2, PIP5KL1, PIH1D2, ATRAID, COX17, PRORSD1P, SEC61G, SOX13, CCDC57, TTC7B, KCNK6, HNRNPUL1, ZNF251, MGRN1, TMEM91, OLAH, RRP7BP, TMC2, TTC19, RPL21P13, DCUN1D2,
NOP2, AL645728.1, PGA3, MLST8, DDX19A, SNX15, RP11-291L19.1, ZNF266, CDH3, SLC11A2, WDR31, DAND5, LDLRAD2, KBTBD12, RP11-402K9.1, SCN2B, NEK10, PEX2, FCHO1, NOVA2, PSMF1, CYC1, CRYM, HOOK3, ZFP64,
CCDC30, MS4A2, JCAD, LGALS3BP, RPS6P20, C2CD3, ZNF90P3, DPH6, AC009967.3, ADRA1A, TBR1, AMER2, LINC02210, SHFL, NBR2, SFXN5, BEST1, RP11-407P2.1, PSG5, SKA1, ADH7, STK11, PKD1L2, ANKRD44, NIBAN3,
PRMT8, RHOXF2B, IKBKB, SLC22A11, ANKRD13D, AC090498.1, CCDC170, MFN1, POP4, TMEM134, POMK, PIGR, ZNHIT3, GVQW1, PSMG3, MYORG, CEP20, ELP3, PTPN2, PNPLA1, WARS1, TCTN2, GUSBP1, BTNL9, GCAT,
PARP8, TMEM117, FRMPD3, VPS53, PEX26, DGCR5, P3H4, ST20, ZNF549, USP51, SEZ6, GGA1, LRRC37A5P, GLB1L3, ALG9, ARHGAP45, INTS3, ARHGEF38, LRRC10, ATXN3, MAPKAPK5, TRPM4, MPHOSPH8, PPP3CA, AC005251.3,
TMEM266, ZNF585B, WARS2, HSD17B1, ARRB1, CSAD, DHX30, KIN, POMP, APBA3, NEXN, ACOT11, TBC1D32, C19orf25, SLC2A6, SRC, ST18, GHR, ZBTB16, XRRA1, C16orf54, LRP5, GNAQ, THNSL2, ICE2,
CDON, CDH12, GTF2H2B, NRDE2, ROCK1, CXCR2, RP11-267J23.1, SFI1, LRRK1, RPL21P7, SENP2, GPR161, PAAF1, WDR3, LRRN4CL, MGAT4C, MON1B, PDILT, GK5, TBC1D10B, TMEM143, CFAP68, ABCA5, OGG1, DMD
